# acute kidney failure

Organism: Homo sapiens
Source: Harmonizome dataset DISEASES Text-mining Gene-Disease Association Evidence Scores
Set type: disease
Association: gene-disease associations from automated text-mining of biomedical literature
Measurement: association by text-mining

Genes (182):
ALB LRSAM1 FBXL20 LCN2 REN CABIN1 HAVCR1 MB AVP MARS1 F2 NPPA CDKN2A CST3 GZF1 B2M ACE RNF34 EDA PIGA TBXAS1 IL18 STX2 ZFAND2A GOT2
GGT1 HMOX1 PIK3C2A GOT1 PARP1 NPNT ALPL PCNA ALPG ALPP SOD2 SLC9A3 SLC22A12 TNF GCG CASP3 AQP2 CD79A CD4 BMP7 EDNRA TGFB1 GSTA3 GSTA2 GSTA4
PID1 TPGS2 GSTA1 GAL GGT7 VIM ZNF266 IGF1 SH3PXD2B MICB ITPR1 IL2RA PTGES BAG4 SLC9A2 ICAM1 SIGMAR1 EDN1 ADAMTS13 HLA-A FN1 LARGE2 SERPINB9 KCP PAX2
SLC9A5 RELT IL6 HLA-C C5AR2 CRP ITGB3 PRF1 MICA SLC9A9 CD63 IL4I1 CD68 SLC5A4 ST8SIA2 ADK MAP1LC3B SLC6A19 ADA MLX CHRD BIN2 NPPC GZMB CCDC27
TMC8 SCTR TLR4 CCL2 BMAL2 MET GNPTAB AQP1 PRMT5 HSPA1A BCHE ADORA1 MRC1 CXCL1 IL1B HPX PTGS2 CASP5 WRAP73 SLC9A6 MBD1 UMOD SERPINB8 CAT RRBP1
PPARA MASP1 LPAR2 F11 PDXP PLA2G1B PROM1 LRP2 ANXA1 DNM1 HAS3 SRRM1 CXCL13 CFAP74 LMAN1 CDH1 MPO OR4F29 SALL1 SLC50A1 SLC9A1 C5AR1 TSPY1 FOXD3 ITPR3
SST GFER ASPH PTGIS SHC2 HOXB7 SLC22A8 SIX2 NLRP3 TFCP2 DDAH1 IL18BP CARD17P TNFRSF25 SELE CCN2 NLRP1 IL22 FASLG MAPK8 MRPL49 CARS1 EDNRB ITGA3 AGT
LDHAL6A PROC HLA-B HLA-DOB KIF11 SLC6A7 PIDD1
